# endoplasmic reticulum quality control compartment

Organism: Xenopus tropicalis
Source: Gene Ontology annotations
Aspect: cellular component
Evidence codes: IBA biological aspect of ancestor; IEA electronic annotation

A subcompartment of the endoplasmic reticulum in which proteins with improper or incorrect folding accumulate. Enzymes in this compartment direct proteins with major folding problems to translocation to the cytosol and degradation, and proteins with minor folding problems to the ER, to interact with chaperon proteins.

Genes annotated directly (1):
- syvn1 (synoviolin 1): located in, IEA | is active in, IBA

Identifier: GO:0044322
Synonyms: ER quality control compartment; ERQC
Parent terms: is a cellular anatomical structure; part of endoplasmic reticulum
